Organism: Mus musculus
Source: Mouse Genome Informatics, Mammalian Phenotype annotations of single-gene genotypes

Genes whose perturbation gives this phenotype (2):
- Sox2 (SRY (sex determining region Y)-box 2): Sox2<tm3(TK)Hoch>/Sox2<+> PMID:21982232
- Casr (calcium-sensing receptor): Casr<Nuf>/Casr<Nuf> PMID:15347804

Phenotype: tongue inflammation
local accumulation of fluid, plasma proteins and leukocytes in the tongue
Identifier: MP:0030129
Synonyms: glossitis; lingual inflammation
Parent terms: is a increased inflammatory response
